Set: MP:0002599 increased mean platelet volume
Species: Mus musculus
Database: Enrichr library MGI Mammalian Phenotype 2017
Set type: genes associated with a phenotype

Genes (34):
- Ampd1 (adenosine monophosphate deaminase 1)
- Pld1 (phospholipase D1)
- Pdlim1 (PDZ and LIM domain 1 (elfin))
- Sgms1 (sphingomyelin synthase 1)
- Ahcyl1 (S-adenosylhomocysteine hydrolase-like 1)
- Ush1c (USH1 protein network component harmonin)
- Zfpm1 (zinc finger protein, multitype 1)
- Mir142 (microRNA 142)
- Ehmt1 (euchromatic histone methyltransferase 1)
- C1galt1 (core 1 synthase, glycoprotein-N-acetylgalactosamine 3-beta-galactosyltransferase, 1)
- Gp1bb (glycoprotein Ib, beta polypeptide)
- Gpsm2 (G-protein signalling modulator 2 (AGS3-like, C. elegans))
- Lpin2 (lipin 2)
- Thpo (thrombopoietin)
- THUMPD3-AS1
- Sytl1 (synaptotagmin-like 1)
- Baz1a (bromodomain adjacent to zinc finger domain 1A)
- St3gal4 (ST3 beta-galactoside alpha-2,3-sialyltransferase 4)
- Jak2 (Janus kinase 2)
- Slc38a10 (solute carrier family 38, member 10)
- Gp1ba (glycoprotein 1b, alpha polypeptide)
- Nhp2 (NHP2 ribonucleoprotein)
- Gp9 (glycoprotein 9 platelet)
- Acaa1a (acetyl-Coenzyme A acyltransferase 1A)
- Fbxo7 (F-box protein 7)
- Gata1 (GATA binding protein 1)
- Foxp3 (forkhead box P3)
- Abcg5 (ATP binding cassette subfamily G member 5)
- Kit (Kit proto-oncogene receptor tyrosine kinase)
- Wdr37 (WD repeat domain 37)
- Pik3c2a (phosphatidylinositol-4-phosphate 3-kinase catalytic subunit type 2 alpha)
- Prkab1 (protein kinase, AMP-activated, beta 1 non-catalytic subunit)
- Runx1 (runt related transcription factor 1)
- Zscan10 (zinc finger and SCAN domain containing 10)
